Primary somatosensory area, unassigned
Mus musculus, Enrichr library Allen Brain Atlas

Set type: genes expressed above or below the brain average in a brain structure
Resource: http://www.brain-map.org/

Up-regulated or higher (301):
C11ORF57, Bmp1, Rufy4, Hddc3, Klk10, Aggf1, Dpy30, Arid3b, Dkk2, Sgsm3, Nqo1, Snrnp35, ZNF226, Ube2e1, Pir, Vkorc1l1, Myo9b, Melk, Slitrk5, Aco1, Afap1l1, Mrpl48, Sidt1, Rhobtb2, Myof,
Hoxa3, Pcnx2, Dpy19l1, Tmem214, Nectin3, Arfgap3, Calhm6, Slc44a3, Pld4, Bcas2, Rnf146, Egr4, Efhd2, Hpgds, Efnb1, Susd3, Gprasp3, Pkdrej, Col19a1, Tmem138, Cry2, C10ORF90, Ssr4, Ccdc86, Bsnd,
Hao2, Lsm6, Ppm1k, Gmip, Klk9, Tbrg1, Leng9, Usp10, OR7A17, Ndfip2, Klhl20, Ly6e, Hes5, Adrb1, Slc60a1, Fam3c, Ly6d, Cldn9, Zmynd10, Fgfr1op2, Ntm, Cdc26, Ppfia3, Zfp507, Mex3a,
Fadd, Egln1, Ypel3, Il17ra, Tmem86a, Slc4a11, Fat1, Amdhd1, Ccr9, Rorb, Alas2, Top2b, LOC100129924, Raph1, Wnt10a, Ptn, Cdh12, Bnip3, Hecw2, Spire1, Satb2, Xrcc6, Pak5, Cab39, Slc25a44,
CCL21, Grpr, Abcd2, Kcnh7, Dusp3, Synpo2l, Nt5c, Slc30a4, Zbed3, Vps26c, Abl1, Thbs4, Gipc1, Mylk3, Adgra2, Utp25, Mras, Chrnd, Ttc7, Zfp647, Gbp5, Vps8, Mertk, Lrrc57, Jdp2,
Rab5c, Tsen34, Efna1, Tnfrsf11a, LOC102723545, Pde8b, Selenok, Naa16, Cnot7, UGT2B7, Tmem88, Wdr12, Mfsd11, Pof1b, Pou2f2, Hoxb2, Pcdh7, Psmg3, Zfp830, Atoh8, Ncf4, Zfp637, Cd300ld, Agmat, Fam110d,
Extl1, Evx2, Or56a3, Mllt3, Nfatc4, C17ORF96, Myrip, Kcnq5, Csnk2a1, Ccdc117, Dolpp1, Eya4, Blnk, Pcsk9, Actn4, Smap1, Polr2k, Atl1, Fancg, Cables1, Cubn, KIAA1715, G2e3, Otud6a, Alg6,
Gins1, Zfp428, Gask1b, Clspn, Lrwd1, Adad1, Rnf214, Ccnt1, Gsc2, Fat3, Myo18a, Oxsm, Lrrc41, Taar6, Gkn1, Zmat5, Tmem215, Cav2, Zbtb45, Sdk1, C17ORF59, Pcdhb4, Rftn2, Tmem132d, Crybb1,
Cacnb4, Disc1, Pstpip1, Dpp8, Jmjd4, Klhdc1, Gcc1, Eed, Rusc2, Atrip, Arhgef2, Frzb, Larp1, Ammecr1l, Zdhhc8, Katnal1, Cibar1, Mmadhc, Gtf2f2, Baz2a, Lamb3, Stard8, Dppa5a, Itpa, Macrod2,
Or10p1, TAS2R41, Ap4s1, Dcbld2, Dhrs3, Acbd6, Tmem14a, Commd4, Ttll11, Rmnd1, Insm2, Gca, Atf7, Ptgs1, Tmem39b, Prex1, Rnf38, St14, Pak1, Hes1, Hnrnpf, Vps72, Dok2, Zcchc3, Siae,
Prokr1, Irgq, Spmap2, Plaur, Ints7, Kcnh5, Cd72, Uts2r, Ppid, Adam19, Drp2, Unc13a, Prrg3, Brip1, Pars2, Akirin1, Wdr33, Klk5, Bloc1s1, Soat2, Yy1, Slpi, Tlnrd1, Cep55, Zc3h6,
D130043K22Rik, Qtman, Trak2, Dennd5b, Fcer2a, Pakap, Gtf2h4, Wnt9a, Prph, Kcnb1, Slc9a9, Jsrp1, Ifrd1, Dtwd1, Terb1, Arhgap25, Adamts9, Cxxc5, Crnkl1, Arl5c, Med1, Trmt61a, Exoc8, Nanos2, Myl4,
Acvr1c

Down-regulated or lower (300):
Pbx3, Snx22, Hormad1, Aspm, Nodal, Higd1a, Kcnj13, C16ORF13, Stat3, Slc1a7, Rnf152, Ncoa4, Gltp, Dpysl3, Sntb1, Htr2c, Nfil3, Lcmt2, Ano6, Padi2, Masp2, Mmp15, Hopx, Tppp3, Styxl1,
Ddc, APOBEC3B, Ppp4c, Mapk3, Enox2, Heatr6, Itga2, Irag1, Fzd8, Rpap2, Umod, Junb, Il27ra, Slc17a6, Coq7, Snx20, Itih3, Adamts16, Ccl22, Amigo2, Mfsd6l, C1ORF52, Rpusd4, Pmp22, Arl10,
Stx18, Tmprss6, Slc35a3, Kcnj16, Prr18, Cyb561d2, Elof1, Crlf2, Apool, Palb2, Clrn3, Cr2, Glul, Adam28, Ufsp1, Mapkap1, Gdpd2, Klkb1, S100a3, Ghr, Atf3, Rab39a, Col9a1, Fhl1, Suv39h2,
Gpc5, Zdhhc19, Aldh1l1, Zfp423, Tfpi, Pigt, Lhfpl3, Tmem106c, Mgmt, Atp11a, Tmub1, Crebzf, Glo1, Il17rc, N4bp2, Sox13, Rgs16, Serpinf1, Rec8, Gpr139, Mki67, Mettl21a, Pi4k2b, Prdx1, Glra2,
Mylk, Eml6, Ak8, A2m, Agtrap, Ccdc106, Wnt6, Iqcf1, Dpysl5, Maged2, Wdr31, Ece2, Dscam, RNASET2, Axin1, Pdlim2, Pcdhb1, Dcp1b, Baiap3, Slc34a1, Odf2l, Fbxo36, Atp13a4, Aldh1a1, Ube3a,
Or6s1, Zbtb20, Fpgs, Get1, Smoc1, Sytl3, Kif18b, Nts, Fam89b, Tigd2, Tpra1, Dtd1, Spint2, Samhd1, Fam181b, Fgfr1, Adcy7, Samd14, Trabd, Ahcyl2, Sebox, Gpr101, Tacr3, Cp, Aqp4,
Zcchc12, Vat1l, Selenop, Zfp521, Arrdc1, Frrs1, Myl9, Irf7, Ebf3, Slain2, Exoc6, Clec14a, Rc3h1, Gnat1, Mtm1, Rftn1, Tmx1, Dok7, C19ORF38, C2, Nek5, Ryr3, Mogat2, Prrx2, Shisal1,
Mlc1, Jund, Wnt2b, Sparc, Glra1, Ythdf2, Tmbim1, Scara5, Fbxl4, Mfng, Lrrc3c, Hoxb13, Adhfe1, Dlk1, Atp5pf, P2ry10, Colec11, Rasgrp3, Prkn, Jarid2, Tex11, Ndrg1, Glra3, Fchsd2, Cachd1,
Id1, Osr2, Itga3, Cldn4, Hmga1, Tpo, Amtn, Kcnd3, Gpc4, Slc5a3, Slc4a9, Smpd2, Dock11, Chrm5, Serpinh1, Actr5, Vwce, Cyp2e1, Pofut2, Gfra1, Tmem14c, Fam76b, Tulp4, Calb2, Ngb,
Zbtb41, Rgs3, Hmgcs2, Tbkbp1, Actn2, Endod1, Cldn12, Cd69, Pabpc4, Notch3, Cd81, Tbx22, Slc2a5, Il4, Cmtm8, Mboat1, C1ql2, Exosc1, Or1j1, Igdcc4, Elmo1, Tjp3, S100a16, Lcn9, Plxdc2,
Cd74, Creb3l1, Sema4g, Kcnh2, Bcan, Kcnh8, Sdc4, Lrig1, Tnip3, Chpt1, Gpx7, C16ORF54, Inpp4b, Decr1, Mfsd2a, Il17rb, Dock6, Dcn, Or4k5, SERPINB1, Pappa, Slc8a3, ZNF804B, Nudt7, Sema4d,
Wscd1, Sft2d2, Armcx3, Ldlr, Nrsn2, C11ORF94, Shd, Zfp263, Tmem176a, Chd7, Ppp2r2b, Lhx5, Axl, ERVFRD-1, Slc18a1, Glp1r, Grb10, Slc25a41, Mgp, Pacs2, Amy2b, Hdc, Slc10a4, Sec61g, Daam2
